Phenotype: abnormal cholesterol homeostasis
Species: Mus musculus
Database: Mouse Genome Informatics, Mammalian Phenotype annotations of single-gene genotypes
Description: anomaly in the processes involved in the maintenance of an internal equilibrium of cholesterol, the principal sterol of vertebrates and the precursor of many steroids, including bile acids and steroid hormones; it is a component of the plasma membrane lipid bilayer and of plasma lipoproteins and can be found in all animal tissues
Identifier: MP:0005278
Parent terms: is a abnormal lipid homeostasis
Child terms with annotated genes: abnormal cholesterol level (912)
Further genes annotated only to more specific terms: 861

Genes whose perturbation gives this phenotype (113):
- Abca1 (ATP-binding cassette, sub-family A member 1): Abca1<tm1Jdm>/Abca1<tm1Jdm> PMID:15026428
- Abcd3 (ATP-binding cassette, sub-family D member 3): Abcd3<em1(IMPC)J>/Abcd3<em1(IMPC)J>
- Abcg5 (ATP binding cassette subfamily G member 5): Abcg5<tm1Plo>/Abcg5<tm1Plo> PMID:16614371
- Abcg8 (ATP binding cassette subfamily G member 8): Abcg8<tm1b(KOMP)Wtsi>/Abcg8<tm1b(KOMP)Wtsi>
- Acy3 (aminoacylase 3): Acy3<em1(IMPC)J>/Acy3<em1(IMPC)J>
- Aifm3 (apoptosis-inducing factor, mitochondrion-associated 3): Aifm3<em1(IMPC)Rbrc>/Aifm3<em1(IMPC)Rbrc>
- Aire (autoimmune regulator): Aire<tm1.1(NCOM)Mfgc>/Aire<+>
- Alg1 (ALG1 chitobiosyldiphosphodolichol beta-mannosyltransferase): Alg1<tm1b(KOMP)Wtsi>/Alg1<+>
- Ano6 (anoctamin 6): Ano6<em3(IMPC)Tcp>/Ano6<+>
- Ap4e1 (adaptor-related protein complex AP-4, epsilon 1): Ap4e1<em2(IMPC)Mbp>/Ap4e1<em2(IMPC)Mbp>; Ap4e1<tm1b(KOMP)Wtsi>/Ap4e1<tm1b(KOMP)Wtsi>
- Apoa1 (apolipoprotein A-I): Apoa1<tm2(APOA1)Prli>/Apoa1<tm2(APOA1)Prli> PMID:12471038
- Apoa2 (apolipoprotein A-II): Apoa2<tm1Bres>/Apoa2<tm1Bres> PMID:8962133
- Apoa4 (apolipoprotein A-IV): Apoa4<tm1Bres>/Apoa4<tm1Bres> PMID:9323588
- Apob (apolipoprotein B): Apob<tm3Sgy>/Apob<+> PMID:7878058
- Apoe (apolipoprotein E): Apoe<tm1Unc>/Apoe<tm1Unc> PMID:11893779
- Apof (apolipoprotein F): Apof<tm1(KOMP)Vlcg>/Apof<tm1(KOMP)Vlcg> PMID:22363685; Apof<tm1(KOMP)Vlcg>/Apof<+> PMID:22363685
- Arhgap20 (Rho GTPase activating protein 20): Arhgap20<em1(IMPC)J>/Arhgap20<em1(IMPC)J>
- Atp11c (ATPase, class VI, type 11C): Atp11c<em1(IMPC)J>/Y; Atp11c<em1(IMPC)J>/Atp11c<em1(IMPC)J>
- Atp13a3 (ATPase type 13A3): Atp13a3<em1(IMPC)J>/Atp13a3<em1(IMPC)J>
- Capn10 (calpain 10): Capn10<tm1b(EUCOMM)Wtsi>/Capn10<tm1b(EUCOMM)Wtsi>
- Carmil2 (capping protein regulator and myosin 1 linker 2): Carmil2<tm1b(KOMP)Mbp>/Carmil2<tm1b(KOMP)Mbp>
- Casq1 (calsequestrin 1): Casq1<tm1b(EUCOMM)Wtsi>/Casq1<tm1b(EUCOMM)Wtsi>
- Cckar (cholecystokinin A receptor): Cckar<tm1Kpn>/Cckar<tm1Kpn> PMID:15314689
- Ccr2 (C-C motif chemokine receptor 2): Ccr2<tm1Ifc>/Ccr2<tm1Ifc> PMID:12504109
- Cd36 (CD36 molecule): Cd36<tm1Mfe>/Cd36<tm1Mfe> PMID:10383407
- Ces3b (carboxylesterase 3B): Ces3b<em1(IMPC)J>/Ces3b<em1(IMPC)J>
- Chd6 (chromodomain helicase DNA binding protein 6): Chd6<em1(IMPC)Mbp>/Chd6<em1(IMPC)Mbp>
- Clcn1 (chloride channel, voltage-sensitive 1): Clcn1<em1(IMPC)Mbp>/Clcn1<em1(IMPC)Mbp>
- Clcnkb (chloride channel, voltage-sensitive Kb): Clcnkb<em1(IMPC)Mbp>/Clcnkb<em1(IMPC)Mbp>
- Cldnd2 (claudin domain containing 2): Cldnd2<tm1b(EUCOMM)Hmgu>/Cldnd2<tm1b(EUCOMM)Hmgu>
- Cpd (carboxypeptidase D): Cpd<em1(IMPC)J>/Cpd<+>
- Cpne1 (copine I): Cpne1<em1(IMPC)Kmpc>/Cpne1<em1(IMPC)Kmpc>
- Cstf1 (cleavage stimulation factor, 3' pre-RNA, subunit 1): Cstf1<em1(IMPC)J>/Cstf1<+>
- Cyp46a1 (cytochrome P450, family 46, subfamily a, polypeptide 1): Cyp46a1<tm1Rus>/Cyp46a1<tm1Rus> PMID:12686551
- Cyp7b1 (cytochrome P450, family 7, subfamily b, polypeptide 1): Cyp7b1<tm1Rus>/Cyp7b1<tm1Rus> PMID:10748047
- Dbi (diazepam binding inhibitor): Dbi<tm1Smdp>/Dbi<tm1Smdp> PMID:21106527
- Dhcr7 (7-dehydrocholesterol reductase): Dhcr7<tm1Fdp>/Dhcr7<tm1Fdp> PMID:11230174; Dhcr7<tm1Gst>/Dhcr7<tm1Gst> PMID:11560960
- Dock9 (dedicator of cytokinesis 9): Dock9<em1(IMPC)J>/Dock9<em1(IMPC)J>
- Dusp7 (dual specificity phosphatase 7): Dusp7<tm1(KOMP)Wtsi>/Dusp7<tm1(KOMP)Wtsi>
- Eif4a2 (eukaryotic translation initiation factor 4A2): Eif4a2<em1(IMPC)J>/Eif4a2<em1(IMPC)J>
- Elovl5 (ELOVL fatty acid elongase 5): Elovl5<em1(IMPC)Tcp>/Elovl5<em1(IMPC)Tcp>
- Ensa (endosulfine alpha): Ensa<em1(IMPC)J>/Ensa<em1(IMPC)J>
- Fbrs (fibrosin): Fbrs<em1(IMPC)J>/Fbrs<+>
- Fkbp4 (FK506 binding protein 4): Fkbp4<em1(IMPC)Mbp>/Fkbp4<em1(IMPC)Mbp>
- Fmnl2 (formin-like 2): Fmnl2<em2(IMPC)Tcp>/Fmnl2<em2(IMPC)Tcp>
- Folr1 (folate receptor alpha): Folr1<tm1.1(KOMP)Vlcg>/Folr1<+>
- Gna14 (guanine nucleotide binding protein, alpha 14): Gna14<em1(IMPC)Kmpc>/Gna14<em1(IMPC)Kmpc>
- Gnb2 (guanine nucleotide binding protein (G protein), beta 2): Gnb2<em1(IMPC)J>/Gnb2<em1(IMPC)J>
- Gpbar1 (G protein-coupled bile acid receptor 1): Gpbar1<tm1Gvas>/Gpbar1<tm1Gvas> PMID:16724960
- Gpc4 (glypican 4): Gpc4<tm2b(EUCOMM)Wtsi>/Gpc4<tm2b(EUCOMM)Wtsi>
- Gpcpd1 (glycerophosphocholine phosphodiesterase 1): Gpcpd1<em1(IMPC)Tcp>/Gpcpd1<+>
- Gpr12 (G-protein coupled receptor 12): Gpr12<tm1Dgen>/Gpr12<tm1Dgen> PMID:16887097
- Gramd1b (GRAM domain containing 1B): Gramd1b<em1Pton>/Gramd1b<em1Pton> PMID:30220461
- Hgsnat (heparan-alpha-glucosaminide N-acetyltransferase): Hgsnat<em4(IMPC)Tcp>/Hgsnat<em4(IMPC)Tcp>
- Hsd3b7 (hydroxy-delta-5-steroid dehydrogenase, 3 beta- and steroid delta-isomerase 7): Hsd3b7<tm1Rus>/Hsd3b7<tm1Rus> PMID:17601774
- Igfals (insulin-like growth factor binding protein, acid labile subunit): Igfals<tm1b(KOMP)Wtsi>/Igfals<tm1b(KOMP)Wtsi>
- Il2ra (interleukin 2 receptor, alpha chain): Il2ra<tm1b(EUCOMM)Wtsi>/Il2ra<tm1b(EUCOMM)Wtsi>
- Ilrun (inflammation and lipid regulator with UBA-like and NBR1-like domains): Ilrun<tm1a(KOMP)Wtsi>/Ilrun<tm1a(KOMP)Wtsi> PMID:32912065
- Insig1 (insulin induced gene 1): Insig1<em1(IMPC)Ccpcz>/Insig1<em1(IMPC)Ccpcz>
- Itm2c (integral membrane protein 2C): Itm2c<em2(IMPC)Tcp>/Itm2c<em2(IMPC)Tcp>
- Kcnab3 (potassium voltage-gated channel, shaker-related subfamily, beta member 3): Kcnab3<tm1.1(KOMP)Vlcg>/Kcnab3<tm1.1(KOMP)Vlcg>
- Kpna2 (karyopherin subunit alpha 2): Kpna2<em1(IMPC)Mbp>/Kpna2<+>
- Lcat (lecithin cholesterol acyltransferase): Lcat<tm1Nsa>/Lcat<tm1Nsa> PMID:9054454; Lcat<tm1Nsa>/Lcat<+> PMID:9054454; Lcat<tm1Hgc>/Lcat<tm1Hgc> PMID:11893779
- Ldlr (low density lipoprotein receptor): Ldlr<tm1Her>/Ldlr<tm1Her> PMID:11893779
- Lipe (lipase E, hormone sensitive type): Lipe<tm1Ishi>/Lipe<tm1Ishi> PMID:19723498
- Lipg (lipase G, endothelial type): Lipg<tm1Chan>/Lipg<tm1Chan> PMID:12601178; Lipg<tm1Chan>/Lipg<+> PMID:12601178
- Lmod3 (leiomodin 3 (fetal)): Lmod3<em1(IMPC)Mbp>/Lmod3<em1(IMPC)Mbp>
- Lpin1 (lipin 1): Lpin1<fld>/Lpin1<fld> PMID:2050689
- Mamld1 (mastermind-like domain containing 1): Mamld1<tm1.1(NCOM)Mfgc>/Y
- Mir33 (microRNA 33): Mir33<tm1.1Koho>/Mir33<tm1.1Koho> PMID:20855588
- Nceh1 (neutral cholesterol ester hydrolase 1): Nceh1<tm1Ishi>/Nceh1<tm1Ishi> PMID:19723498
- Ndufa1 (NADH:ubiquinone oxidoreductase subunit A1): Ndufa1<tm1.1Nay>/Y PMID:28506826
- Nhlh2 (nescient helix loop helix 2): Nhlh2<tm1b(KOMP)Mbp>/Nhlh2<tm1b(KOMP)Mbp>
- Notum (notum palmitoleoyl-protein carboxylesterase): Notum<em1(IMPC)Tcp>/Notum<+>
- Npc1 (NPC intracellular cholesterol transporter 1): Npc1<tm1.1Dso>/Npc1<tm1.1Dso> PMID:26019327
- Npc1l1 (NPC1 like intracellular cholesterol transporter 1): Npc1l1<tm1Yaio>/Npc1l1<tm1Yaio> PMID:15671032
- Nphp3 (nephronophthisis 3 (adolescent)): Nphp3<pcy>/Nphp3<pcy> PMID:1385849
- Nr1h2 (nuclear receptor subfamily 1, group H, member 2): Nr1h2<tm1.1Nph>/Nr1h2<tm1.1Nph> PMID:19996385
- Nr1h3 (nuclear receptor subfamily 1, group H, member 3): Nr1h3<tm1Dgen>/Nr1h3<tm1Dgen> PMID:16614371
- oed (edematous): oed/oed PMID:173621
- Or1e32 (olfactory receptor family 1 subfamily E member 32): Or1e32<em1(IMPC)Mbp>/Or1e32<em1(IMPC)Mbp>
- Pcsk9 (proprotein convertase subtilisin/kexin type 9): Pcsk9<tm1.2Prat>/Pcsk9<tm1.2Prat> PMID:18666258
- Pdpr (pyruvate dehydrogenase phosphatase regulatory subunit): Pdpr<tm1b(EUCOMM)Wtsi>/Pdpr<tm1b(EUCOMM)Wtsi>
- Peak1 (pseudopodium-enriched atypical kinase 1): Peak1<em1(IMPC)J>/Peak1<em1(IMPC)J>
- Pik3ap1 (phosphoinositide-3-kinase adaptor protein 1): Pik3ap1<tm1b(KOMP)Wtsi>/Pik3ap1<tm1b(KOMP)Wtsi>
- Plxna4 (plexin A4): Plxna4<em1(IMPC)Mbp>/Plxna4<em1(IMPC)Mbp>
- Polr3d (polymerase (RNA) III (DNA directed) polypeptide D): Polr3d<em1(IMPC)Tcp>/Polr3d<+>
- Pon2 (paraoxonase 2): Pon2<Gt(XE661)Byg>/Pon2<Gt(XE661)Byg> PMID:16891303
- Pttg1 (pituitary tumor-transforming gene 1): Pttg1<tm1b(EUCOMM)Wtsi>/Pttg1<tm1b(EUCOMM)Wtsi>
- Rab36 (RAB36, member RAS oncogene family): Rab36<tm1b(KOMP)Wtsi>/Rab36<tm1b(KOMP)Wtsi>
- Rnf180 (ring finger protein 180): Rnf180<em1(IMPC)J>/Rnf180<em1(IMPC)J>
- Saysd1 (SAYSVFN motif domain containing 1): Saysd1<em1(IMPC)J>/Saysd1<em1(IMPC)J>
- Sc5d (sterol-C5-desaturase): Sc5d<tm1Fdp>/Sc5d<tm1Fdp> PMID:12812989
- Scarb1 (scavenger receptor class B, member 1): Scarb1<Hlb398>/Scarb1<Hlb398> PMID:19654867
- Scd1 (stearoyl-Coenzyme A desaturase 1): Scd1<tm1Ntam>/Scd1<tm1Ntam> PMID:11533264
- Sftpd (surfactant associated protein D): Sftpd<tm1Haw>/Sftpd<tm1Haw> PMID:9751757
- Soat1 (sterol O-acyltransferase 1): Soat1<tm1Far>/Soat1<tm1Far> PMID:8943057
- Soat2 (sterol O-acyltransferase 2): Soat2<tm1Far>/Soat2<tm1Far> PMID:11100118
- Taf2 (TATA-box binding protein associated factor 2): Taf2<tm1b(EUCOMM)Hmgu>/Taf2<+>
- Tctn3 (tectonic family member 3): Tctn3<em1(IMPC)J>/Tctn3<+>
- Tle4 (transducin-like enhancer of split 4): Tle4<em1(IMPC)Mbp>/Tle4<em1(IMPC)Mbp>
- Tm6sf2 (transmembrane 6 superfamily member 2): Tm6sf2<tm1a(KOMP)Wtsi>/Tm6sf2<tm1a(KOMP)Wtsi> PMID:27013658; Tm6sf2<tm1a(KOMP)Wtsi>/Tm6sf2<+> PMID:27013658; Tm6sf2<em1Yech>/Tm6sf2<em1Yech> PMID:26774178
- Tmem132b (transmembrane protein 132B): Tmem132b<em1(IMPC)Ccpcz>/Tmem132b<em1(IMPC)Ccpcz>
- Tmem212 (transmembrane protein 212): Tmem212<em1(IMPC)J>/Tmem212<em1(IMPC)J>
- U2af2 (U2 small nuclear ribonucleoprotein auxiliary factor (U2AF) 2): U2af2<em1(IMPC)J>/U2af2<+>
- Unc119b (unc-119 lipid binding chaperone B): Unc119b<tm1.1(KOMP)Vlcg>/Unc119b<tm1.1(KOMP)Vlcg>
- Uts2 (urotensin 2): Uts2<tm1Ags>/Uts2<tm1Ags> PMID:21376094
- Vcpkmt (valosin containing protein lysine (K) methyltransferase): Vcpkmt<tm1.1(KOMP)Vlcg>/Vcpkmt<tm1.1(KOMP)Vlcg>
- Vkorc1l1 (vitamin K epoxide reductase complex, subunit 1-like 1): Vkorc1l1<em1(IMPC)J>/Vkorc1l1<em1(IMPC)J>
- Vsig4 (V-set and immunoglobulin domain containing 4): Vsig4<tm1b(EUCOMM)Hmgu>/Y
- Zfp638 (zinc finger protein 638): Zfp638<em1(IMPC)J>/Zfp638<+>
- Zfp750 (zinc finger protein 750): Zfp750<tm1b(EUCOMM)Wtsi>/Zfp750<tm1b(EUCOMM)Wtsi> PMID:37115925
- Zfp787 (zinc finger protein 787): Zfp787<em1(IMPC)J>/Zfp787<em1(IMPC)J>
